carnitine palmitoyltransferase II deficiency
Homo sapiens, GenCC gene-disease validity submissions

Identifier: MONDO:0015515

Genes (1):
- CPT2 (carnitine palmitoyltransferase 2): definitive (autosomal recessive, ClinGen) PMID:1528846 PMID:8358442; definitive (autosomal recessive, Myriad Women's Health); definitive (autosomal recessive, Natera)
